Organism: Homo sapiens
Source: Enrichr library Orphanet Augmented 2021
Set type: genes associated with a disease
Resource: http://www.orphadata.org/

Genes (101):
- ADISSP (adipose secreted signaling protein)
- ADRM1 (ADRM1 26S proteasome ubiquitin receptor)
- ALKBH7 (alkB homolog 7, RNA demethylase)
- ANTKMT (adenine nucleotide translocase lysine methyltransferase)
- ARF5 (ARF GTPase 5)
- ARL6IP4 (ARF like GTPase 6 interacting protein 4)
- ATP5F1D (ATP synthase F1 subunit delta)
- AURKAIP1 (aurora kinase A interacting protein 1)
- BAD (BCL2 associated agonist of cell death)
- BBLN (bublin coiled coil protein)
- C1orf122 (chromosome 1 open reading frame 122)
- CCDC124 (coiled-coil domain containing 124)
- CCDC85B (coiled-coil domain containing 85B)
- CDC34 (cell division cycle 34, ubiquitin conjugating enzyme)
- CHLSN (cholesin)
- CHMP1A (charged multivesicular body protein 1A)
- CLTB (clathrin light chain B)
- COMTD1 (catechol-O-methyltransferase domain containing 1)
- COPE (coat protein complex I subunit epsilon)
- CPTP (ceramide-1-phosphate transfer protein)
- CUEDC2 (CUE domain containing 2)
- CYC1 (cytochrome c1)
- DAPK3 (death associated protein kinase 3)
- DEXI (Dexi homolog)
- DGCR6L (DiGeorge syndrome critical region gene 6 like)
- DOHH (deoxyhypusine hydroxylase)
- DRAP1 (DR1 associated protein 1)
- EDF1 (endothelial differentiation related factor 1)
- ELOB (elongin B)
- ENDOG (endonuclease G)
- FAM174C (family with sequence similarity 174 member C)
- FAM89B (family with sequence similarity 89 member B)
- FASTK (Fas activated serine/threonine kinase)
- FBXL15 (F-box and leucine rich repeat protein 15)
- FBXW5 (F-box and WD repeat domain containing 5)
- FDX2 (ferredoxin 2)
- FLYWCH2 (FLYWCH family member 2)
- GADD45GIP1 (GADD45G interacting protein 1)
- GET3 (guided entry of tail-anchored proteins factor 3, ATPase)
- GFER (growth factor, augmenter of liver regeneration)
- GNB2 (G protein subunit beta 2)
- GPAA1 (glycosylphosphatidylinositol anchor attachment 1)
- GPR137 (G protein-coupled receptor 137)
- GPS1 (G protein pathway suppressor 1)
- GPX4 (glutathione peroxidase 4)
- GUK1 (guanylate kinase 1)
- HCFC1R1 (host cell factor C1 regulator 1)
- HRAS (HRas proto-oncogene, GTPase)
- HSPBP1 (HSPA (Hsp70) binding protein 1)
- JMJD8 (jumonji domain containing 8)
- JOSD2 (Josephin domain containing 2)
- MAF1 (MAF1 negative regulator of RNA polymerase III)
- MAP2K2 (mitogen-activated protein kinase kinase 2)
- METTL26 (methyltransferase like 26)
- MIF (macrophage migration inhibitory factor)
- MLST8 (MTOR associated protein MLST8)
- MPG (N-methylpurine DNA glycosylase)
- MRPL12 (mitochondrial ribosomal protein L12)
- MRPL28 (mitochondrial ribosomal protein L28)
- MRPL38 (mitochondrial ribosomal protein L38)
- MRPL41 (mitochondrial ribosomal protein L41)
- MRPL55 (mitochondrial ribosomal protein L55)
- MRPS34 (mitochondrial ribosomal protein S34)
- MZT2B (mitotic spindle organizing protein 2B)
- NDUFB10 (NADH:ubiquinone oxidoreductase subunit B10)
- NDUFB7 (NADH:ubiquinone oxidoreductase subunit B7)
- NELFB (negative elongation factor complex member B)
- NME3 (NME/NM23 nucleoside diphosphate kinase 3)
- NUBP2 (NUBP iron-sulfur cluster assembly factor 2, cytosolic)
- OXLD1 (oxidoreductase like domain containing 1)
- PHPT1 (phosphohistidine phosphatase 1)
- PIN1 (peptidylprolyl cis/trans isomerase, NIMA-interacting 1)
- POLR2E (RNA polymerase II, I and III subunit E)
- PTGES2 (prostaglandin E synthase 2)
- PUF60 (poly(U) binding splicing factor 60)
- RBM42 (RNA binding motif protein 42)
- RFNG (RFNG O-fucosylpeptide 3-beta-N-acetylglucosaminyltransferase)
- RNF126 (ring finger protein 126)
- RNF187 (ring finger protein 187)
- RPUSD1 (RNA pseudouridine synthase domain containing 1)
- SCAND1 (SCAN domain containing 1)
- SCYL1 (SCY1 like pseudokinase 1)
- SDF4 (stromal cell derived factor 4)
- SHARPIN (SHANK associated RH domain interactor)
- SLC25A1 (solute carrier family 25 member 1)
- SLC25A11 (solute carrier family 25 member 11)
- SLC33A2 (solute carrier family 33 member 2)
- SNAPC2 (small nuclear RNA activating complex polypeptide 2)
- SSNA1 (SS nuclear autoantigen 1)
- STRA13
- STUB1 (STIP1 homology and U-box containing protein 1)
- TMEM129 (transmembrane protein 129, E3 ubiquitin ligase)
- TMEM160 (transmembrane protein 160)
- TMEM250 (transmembrane protein 250)
- TMUB1 (transmembrane and ubiquitin like domain containing 1)
- TRIR (telomerase RNA component interacting RNase)
- TSR3 (TSR3 ribosome maturation factor)
- TSSC4 (tumor suppressing subtransferable candidate 4)
- UBE2M (ubiquitin conjugating enzyme E2 M)
- WDR18 (WD repeat domain 18)
- ZNHIT2 (zinc finger HIT-type containing 2)

Gene set: Autosomal recessive cerebellar ataxia due to STUB1 deficiency ORPHA:412057
